GO term: nitrate transmembrane transport
Species: Rattus norvegicus
Database: Gene Ontology annotations
Description: The directed movement of nitrate into, out of or within a cell, or between cells, by means of some agent such as a transporter or pore.
Identifier: GO:0015706
Parent terms: is a transmembrane transport; is a nitrate import
Aspect: biological process
Evidence codes: IEA electronic annotation; IMP mutant phenotype; ISO sequence orthology

Genes annotated directly (3):
- Aqp6 (aquaporin 6): involved in, IMP PMID:12177001
- Slc26a7 (solute carrier family 26 member 7): involved in, ISO
- Slc5a8 (solute carrier family 5 member 8): involved in, IEA; ISO
